Gene set: ZMIZ1_MEL cell line_mm9_1
Species: Mus musculus (genes given as human orthologs)
Database: Harmonizome dataset ENCODE Transcription Factor Binding Site Profiles
Set type: transcription factor binding site profile
Association: gene-transcription factor binding site profile associations by binding of transcription factor near transcription start site of gene in cell line
Measurement: transcription factor DNA-binding by ChIP-seq

Genes (1173):
ABCB4, ABCB8, ABCB9, ABHD1, ABHD11, ABHD16A, ABHD5, ABRAXAS1, ACAA2, ACAP2, ACAT2, ACER3, ACLY, ACOT13, ACOT8, ACOT9, ACTB, ACTG1, ACY3, ADAM10, ADD1, ADPGK, ADRB2, AFF1, AGPAT1,
AK3, AKAP8, AKR7A2, ALDH2, ALDOA, ALG13, AMD1, AMD1P2, AMDHD2, AMIGO3, AMMECR1, ANGPTL4, ANKIB1, ANKLE1, ANKRD10, ANKRD9, ANXA4, AP1S2, AP3B1, APC, APLP2, APPBP2, ARF1, ARF4, ARHGAP21,
ARID1B, ARID5A, ARIH2, ARL15, ARL6IP1, ARPC2, ARRDC2, ARRDC3, ASB1, ATAD1, ATAT1, ATF4, ATG4D, ATN1, ATP11C, ATP1B2, ATP1B3, ATP23, ATP2A2, ATP2B1, ATP2C1, ATP5F1C, ATP6AP1, ATP6AP2, ATP6V0C,
ATRIP, ATRX, ATXN2, AVIL, AVPI1, AZIN1, B3GALT4, B3GNT2, B4GALT7, BAG5, BAIAP2, BAP1, BBOF1, BBS10, BCAT2, BCL2, BCL2L11, BCL2L2, BID, BIRC5, BLTP3A, BMPR2, BORA, BRCC3, BRD3,
BRD4, BRPF3, BRWD1, BRWD3, BTBD2, BTF3L4, BTG1, BTG2, BTK, C12orf57, C18orf32, C1D, C1orf35, C2orf69, C6orf47, C6orf62, CA9, CAB39L, CABYR, CACNB1, CALM1, CALM2, CALR, CAP1, CAPRIN2,
CASP9, CAT, CATSPER2, CBLN3, CCDC78, CCDC85B, CCDC97, CCM2, CCNB1, CCNB2, CCND2, CCNI, CCNYL1, CCT3, CD24, CD48, CD68, CD81, CDC25C, CDC37L1, CDC42SE1, CDK10, CDK13, CDK16, CDK6,
CDKN1B, CEBPB, CENPA, CENPI, CEP95, CHAC1, CHCHD7, CHKA, CHML, CHMP2A, CHRAC1, CHRNB1, CHTOP, CIAO2A, CITED2, CITED4, CLDN6, CLHC1, CLIC1, CLK1, CLN5, CMTM7, CNBD2, CNOT6L, COA8,
COMMD5, COMT, COP1, COPS8, COQ10A, COX20, COX4I1, COX6B2, COXFA4L2, CPLANE1, CPT2, CR1L, CRAT, CREB1, CREG1, CRIP1, CRK, CRY2, CRYL1, CSE1L, CSNK1A1, CSNK1D, CSNK2A1, CSRNP2, CSTF2,
CTBP1, CTH, CTNNB1, CTPS1, CTPS2, CTU2, CUL4B, CUL7, CXorf38, CYB5A, CYB5R3, CYC1, CYP20A1, CYP2U1, D2HGDH, DAP3, DAPK3, DCAF17, DCAF8, DDB1, DDHD1, DDI2, DDIT4, DDRGK1, DDX3X,
DDX3Y, DDX5, DDX6, DEF6, DENND4B, DENND6A, DEXI, DHX37, DIABLO, DKC1, DLX1, DMAC2L, DMTF1, DNAJA1, DNAJA4, DNAJB14, DNAJC3, DNAJC5, DNASE1L1, DNASE2, DPH7, DR1, DRC8, DUSP1, DUSP13B,
DUSP2, DUSP28, DYNC1H1, DYRK2, E4F1, EAPP, EDC4, EDF1, EEF1A1, EEF1AKMT1, EFCAB11, EFNB1, EFR3A, EGR1, EHD4, EIF1, EIF1B, EIF2B5, EIF3J, EIF3M, EIF4A1, EIF4E2, EIF4EBP3, EIF4G1, EIF5A,
ELK1, ELK4, ELMO3, ELMOD3, ELOVL1, EMC4, EMC8, EML4, ENDOG, ENO2, ENTPD5, EP400, EPB41, EPOR, EPS15L1, ERCC5, ERCC6, ERGIC1, ERRFI1, ESYT2, ETV3, EXT1, EZR, FAABTP, FAAP100,
FAF1, FAHD1, FAM107B, FAM117A, FAM120A, FAM120AOS, FAM131A, FAM227B, FASN, FBXL12, FBXO30, FBXW11, FDX2, FECH, FIBP, FKBP1A, FKBP4, FLNA, FLOT1, FLVCR1, FNBP1, FNIP1, FOCAD, FOXO3, FOXRED1,
FRAT2, FTL, FUT8, GABPB1, GADD45A, GADD45B, GALNT1, GANAB, GANC, GAPVD1, GART, GAS5, GATA1, GBA2, GCH1, GCLC, GCN1, GDPD1, GEMIN6, GET3, GFPT1, GFPT2, GGNBP2, GLS, GLUD1,
GLUL, GNAI2, GNAI3, GNB1L, GNL3, GPATCH11, GPX4, GRAMD2A, GSTCD, GSTP1, GTF2A1, GTF2B, GTF2F1, GTF2H5, GTF3C6, H1-0, H1-1, H1-2, H1-3, H1-4, H1-5, H2AC1, H2AC11, H2AC12, H2AC13,
H2AC14, H2AC15, H2AC20, H2AC21, H2AC25, H2AC4, H2AC6, H2AC7, H2AC8, H2AX, H2AZ1, H2BC1, H2BC11, H2BC12, H2BC13, H2BC14, H2BC15, H2BC17, H2BC21, H2BC26, H2BC3, H2BC4, H2BC6, H2BC8, H2BC9,
H2BP2, H3-3B, H3C1, H3C10, H3C11, H3C2, H3C3, H3C4, H3C6, H3C7, H3C8, H4C1, H4C11, H4C12, H4C13, H4C14, H4C16, H4C2, H4C3, H4C4, H4C6, H4C8, H4C9, HACD3, HAGH,
HAGHL, HAPSTR1, HAUS3, HAX1, HBEGF, HDAC7, HDGFL2, HDIP1, HEATR5B, HECTD4, HERPUD1, HES6, HEXIM1, HIGD1A, HINT3, HIP1R, HIRA, HIVEP1, HLA-A, HMGA1, HMGB2, HMGB3, HMGXB3, HMOX2, HNRNPAB,
HNRNPH1, HNRNPLL, HNRNPU, HOXB13, HP1BP3, HPRT1, HSD17B10, HSD17B8, HSF2BP, HSP90AA1, HSP90AB1, HSPA5, HYAL3, HYCC1, HYLS1, IARS2, ID1, IDS, IDUA, IER2, IER3, IER5, IFI35, IFNAR1, IFNAR2,
IL17RA, ILKAP, INAFM1, ING1, INKA1, INO80C, INSIG1, INTS12, INTS6, INTS6L, IRF2BP2, IRS2, ITCH, ITIH3, JAK1, JDP2, JPT1, JUNB, JUND, KASH5, KAT6A, KCNN4, KCTD10, KCTD20, KDELR3,
KDM5B, KHK, KHNYN, KIDINS220, KIF11, KIN, KISS1R, KLC1, KLF13, KLF3, KLF6, KLF7, KLHL12, KMT2A, KMT5B, KPNA4, KRCC1, KRIT1, L2HGDH, LAMP2, LAMTOR4, LASP1, LATS1, LDHAL6B, LDLRAP1,
LEO1, LGALS1, LGALS9, LITAF, LMLN, LMNA, LMO4, LNX2, LOC102288414, LOC646862, LRCH3, LRMDA, LRPAP1, LRRC58, LSM14A, LSM2, LSM7, LUC7L, LUC7L3, LYPLA1, MAD2L1, MAD2L1BP, MADD, MAEA, MALAT1,
MALT1, MAML1, MAN1A1, MAN1A2, MAN2A1, MAP2K2, MAPK1, MAPKAP1, MARCHF3, MARCKSL1, MARVELD1, MAT2A, MAVS, MBD3, MCL1, MECR, MED14, MED21, MEF2A, METTL8, MGAT2, MIA2, MID1IP1, MINPP1, MIPOL1,
MIR106B, MIR142, MIR17HG, MIR191, MIR19A, MIR20A, MIR21, MIR25, MIR345, MIR425, MIR92A1, MIR93, MIRLET7B, MLLT11, MOGS, MON1A, MOSPD1, MPHOSPH8, MPHOSPH9, MPND, MRPL40, MRPL41, MRPL51, MRPL57, MRPS16,
MRPS26, MRPS6, MSANTD2, MSL3, MSTO1, MTCP1, MTFMT, MTMR12, MTRFR, MYC, MYL12A, MYL12B, MYL6, MYLIP, MZT1, N4BP2, NAA80, NABP1, NAP1L4, NARS2, NAT10, NCAPD2, NCAPH, NCBP2, NCOA1,
NDFIP1, NDFIP2, NDRG1, NDST2, NDUFA12, NDUFA13, NDUFA7, NDUFAF3, NDUFV2, NEAT1, NELFB, NEURL4, NFAT5, NFKBIA, NFRKB, NFS1, NFYB, NGLY1, NHERF1, NIN, NIT1, NKIRAS2, NKRF, NMRK1, NOP2,
NOS1AP, NPRL3, NR3C2, NSUN4, NT5DC3, NUCLEOLIN, NUDT18, NUFIP2, NXF1, OAT, OCRL, OFD1, OMA1, ORAI3, OS9, OSTF1, OSTM1, OXSM, P2RY1, P4HA1, P4HB, PACC1, PADI3, PAFAH1B1, PAIP2,
PALS1, PANK1, PARP16, PARP6, PATZ1, PAXX, PBRM1, PCIF1, PCYOX1, PDHA1, PDIA2, PDIA3, PDIA6, PDIK1L, PDLIM5, PDPK1, PDZD8, PEX6, PFDN2, PGRMC1, PHETA2, PHF14, PHF7, PHF8, PHIP,
PHLDA2, PI4KA, PIF1, PIGL, PIGQ, PIK3C2B, PIK3R1, PIM2, PIM3, PIP4K2A, PITHD1, PITPNC1, PITPNM1, PKD1, PKM, PKN1, PKP2, PLAAT3, PLAG1, PLCB4, PLEC, PLEKHM2, PLEKHO2, PLOD1, PNP,
PNPLA7, PNRC1, POLDIP2, POLDIP3, POLG2, POLN, POLR1C, POLR1D, POLR2A, POLR3K, POMP, PORCN, PPIA, PPIB, PPP1CA, PPP1R10, PPP1R12A, PPP1R1B, PPP1R2, PPP1R35, PPP1R3E, PPP1R8, PPP2R2A, PPP3CA, PPP4C,
PPTC7, PQBP1, PRDX1, PRDX4, PRDX5, PREX1, PRKAG1, PRKAR2A, PRODH, PRPF38B, PRPF39, PRRG1, PSEN2, PSMA3, PSMB4, PSMD2, PSMD9, PTBP1, PTMA, PTMS, PTPA, PTPN11, PTPN2, PTPN7, PTPRA,
PTPRCAP, PTPRVP, PTTG1, PXYLP1, PYGL, PYGO2, QSOX1, R3HDM4, RAB11FIP3, RAB21, RAB29, RAB35, RAB3D, RAB43, RADX, RAP2C, RASD1, RASSF7, RB1CC1, RBBP6, RBBP7, RBFA, RBM14, RBM3, RBM38,
RCC2, RCHY1, RCN2, RCOR1, RCOR2, RDM1, RETSAT, REV1, RGP1, RHBDF2, RHOA, RHOT1, RIPK3, RNASET2, RND1, RNF103, RNF138, RNF146, RNF149, RNF151, RNF166, RNF19A, RNF19B, RNF34, RNFT1,
RNU11, RNU12, ROCK2, ROMO1, RPL10A, RPL13, RPL14, RPL28, RPL36, RPL36A, RPL36AL, RPLP0, RPLP1, RPS2, RPS21, RPS27A, RPS27L, RPS28, RPS8, RRN3, RRP1B, RRP36, RTF1, RUSC2, RXFP4,
S100A1, S100A13, SAC3D1, SAMD1, SAMD8, SAP30L, SAPCD2, SAR1A, SARS1, SBF1, SCAF1, SCAF8, SCAND1, SCAPER, SCARNA17, SCFD1, SCO2, SDE2, SEC24A, SELENBP1, SELENOI, SENP3, SENP5, SEPHS2, SERAC1,
SERINC3, SERTAD1, SERTAD2, SESN2, SETD1B, SETD5, SETDB2, SF3B1, SH3BGRL3, SHLD2, SIMC1, SIRT1, SKA1, SKA3, SLC16A13, SLC16A3, SLC1A5, SLC20A1, SLC22A3, SLC25A15, SLC25A28, SLC25A29, SLC25A30, SLC25A33, SLC25A39,
SLC25A43, SLC25A5, SLC26A1, SLC2A1, SLC30A6, SLC35A2, SLC35E2A, SLC40A1, SLC45A3, SLC5A3, SLC5A5, SLC61A1, SLC66A1, SLC7A5, SLTM, SLURP1, SMAD5, SMG5, SMG6, SMURF2, SNAP29, SNAPC1, SNAPC5, SNHG1, SNHG12,
SNHG3, SNHG5, SNHG8, SNHG9, SNORA16A, SNORA24, SNORA44, SNORA61, SNORA62, SNORA64, SNORA65, SNORA68, SNORA69, SNORA70, SNORA78, SNORD104, SNORD12, SNORD22, SNORD38A, SNORD42A, SNORD47, SNORD49A, SNORD49B, SNORD4A, SNORD52,
SNORD55, SNORD57, SNORD65, SNORD68, SNORD95, SNORD99, SNRNP25, SNX1, SNX13, SNX30, SNX6, SOCS7, SOD1, SON, SOX12, SP4, SPAG5, SPECC1L, SPEM1, SPG11, SPINDOC, SPMAP1, SPPL2B, SPPL3, SPRYD7,
SPSB2, SPTAN1, SQSTM1, SRGN, SRPK1, SRPRA, SRR, SRSF3, SRSF5, SRSF6, SRSF7, SSB, SSH2, STARD3, STAT6, STC2, STEEP1, STK17B, STRADA, STRN, STT3B, STX12, STX2, STYX, SUB1,
SUMF2, SUN1, SUV39H1, SYF2, SYNCRIP, SYVN1, TAF10, TAF12, TAF13, TAF4, TAF4B, TAF5, TAFAZZIN, TAGLN2, TAOK1, TAPBPL, TBC1D10C, TBC1D13, TBC1D20, TBC1D25, TBC1D5, TBC1D8, TBL3, TCEANC, TCTA,
TDP1, TDP2, TDRD3, TEKTIP1, TENT5A, TERC, TFG, TGFB1, THAP6, TIFA, TIMM17B, TIMM8A, TIPARP, TKFC, TKT, TLCD1, TLE4, TM9SF3, TMCC2, TMCO4, TMEM120B, TMEM126A, TMEM131L, TMEM164, TMEM165,
TMEM42, TMEM50A, TMEM79, TMEM87A, TMEM97, TNF, TNFAIP2, TNFRSF12A, TNNT1, TNPO2, TNRC6C, TOB1, TOMM6, TOR1AIP1, TOR1AIP2, TOR1B, TPI1, TRAF4, TRAF7, TRAP1, TRAPPC14, TRAPPC2, TRIB3, TRIM28, TRIM35,
TRIM39, TRIR, TRMT112, TSACC, TSC22D2, TSPAN32, TSSK6, TTC14, TTC38, TTC7A, TTI2, TUBA1C, TUBA4A, TUBB, TUBB4B, TUSC2, TXN, TXNDC12, TXNRD2, U2AF1, UAP1, UBA6, UBC, UBE2A, UBE2E1,
UBE2I, UBE2J1, UBE2W, UBE2Z, UBE3B, UBE4A, UBL5, UBQLN2, UBR1, UFSP1, UGDH, UIMC1, ULK1, ULK2, UNC13D, UPF3B, UQCC1, UQCR11, URGCP, USP11, USP27X, USP33, VAMP8, VAPA, VARS2,
VAV1, VCL, VEGFA, VMA12, VPS25, VPS8, WAS, WASHC1, WDR13, WDR44, WDR55, WDR83, WIPI2, WSB1, YIPF3, YPEL2, YY1, ZBTB1, ZBTB25, ZBTB37, ZBTB42, ZBTB9, ZC3HAV1L, ZDHHC17, ZEB2,
ZER1, ZFAND3, ZFAND5, ZFP36, ZFP36L1, ZFP36L2, ZFX, ZIC5, ZMAT1, ZMIZ2, ZMYM1, ZNF219, ZNF236, ZNF251, ZNF318, ZNF414, ZNF513, ZNF655, ZNF667, ZNF691, ZNF7, ZRSR2, ZSWIM3
